# sodium ion transport

Organism: Homo sapiens
Source: Harmonizome dataset GO Biological Process Annotations 2025
Set type: biological process
Association: gene-biological process associations from curated gene annotations
Measurement: association by literature curation

The directed movement of sodium ions (Na+) into, out of or within a cell, or between cells, by means of some agent such as a transporter or pore. (Gene Ontology, GO_0006814)

Genes (97):
SLC6A6 NALCN SCN3B SLC4A11 SLC6A13 TPCN2 SLC13A1 SLC9A5 SLC23A1 ASIC2 SLC6A19 SCN1A SCN4A ASIC3 SLC6A15 SLC6A18 SCN7A FGF13 SLC12A1 SLC12A3 SLC8A1 SLC5A5 ATP1B3 SLC4A4 HCN2
CATSPER4 SCNN1D SCN2A SGK1 SCN5A CATSPER3 SLC6A12 SCN11A SLC17A4 SLC6A9 SLC5A2 SLC6A17 SCN10A CNGB1 SLC6A2 SLC6A14 SLC8A3 SLC6A3 HCN4 SLC5A12 SLC4A9 SLC24A3 SLC6A5 HCN3 SCNN1A
SCN9A SLC5A4 SCNN1G ATP1A4 CNGA4 GRIN2A SCN1B GPRIN1 SLC38A7 SLC6A4 SLC6A1 SLC6A8 PKD2L1 ASIC5 SCN4B PRKD2 SLC17A2 SLC6A20 SCN8A KCNK1 SLC5A6 ASIC1 CNGA2 SLC6A7 ATP1A2
SLC17A3 SCN3A SCNN1B SLC9A8 SLC24A1 NDUFA9 SLC5A8 ANO6 SLC4A8 ATP1B1 SLC8A2 SLC9B2 SLC5A1 SLC6A16 SLC24A4 ASIC4 WNK4 SLC6A11 SLC12A2 SLC34A3 CNGA1 HCN1

Link: http://amigo.geneontology.org/amigo/term/GO:0006814
